tracheal disease
Homo sapiens, Harmonizome dataset DISEASES Text-mining Gene-Disease Association Evidence Scores

Set type: disease
Association: gene-disease associations from automated text-mining of biomedical literature
Measurement: association by text-mining

Genes (76):
- TEF (TEF transcription factor, PAR bZIP family member)
- ADAMTSL2 (ADAMTS like 2)
- TUBE1 (tubulin epsilon 1)
- ADAMTS10 (ADAM metallopeptidase with thrombospondin type 1 motif 10)
- PGRMC1 (progesterone receptor membrane component 1)
- IDS (iduronate 2-sulfatase)
- FYRD1 (FYRN and FYRC domains INO80 complex interactor 1)
- LCMT2 (leucine carboxyl methyltransferase 2)
- ADAMTS17 (ADAM metallopeptidase with thrombospondin type 1 motif 17)
- B4GALNT2 (beta-1,4-N-acetyl-galactosaminyltransferase 2 (SID blood group))
- TBX4 (T-box transcription factor 4)
- PDE1C (phosphodiesterase 1C)
- CPA1 (carboxypeptidase A1)
- POLI (DNA polymerase iota)
- STAG2 (STAG2 cohesin complex component)
- SGTA (small glutamine rich tetratricopeptide repeat co-chaperone alpha)
- CACNA1H (calcium voltage-gated channel subunit alpha1 H)
- GIPC1 (GIPC PDZ domain containing family member 1)
- ARSL (arylsulfatase L)
- NCS1 (neuronal calcium sensor 1)
- REV3L (REV3 like, DNA directed polymerase zeta catalytic subunit)
- ERCC6 (ERCC excision repair 6, chromatin remodeling factor)
- THEM5 (thioesterase superfamily member 5)
- TAF8 (TATA-box binding protein associated factor 8)
- TGFB3 (transforming growth factor beta 3)
- MKKS (MKKS centrosomal shuttling protein)
- TNFRSF4 (TNF receptor superfamily member 4)
- LRBA (LPS responsive beige-like anchor protein)
- TBX5 (T-box transcription factor 5)
- FBN1 (fibrillin 1)
- GREM2 (gremlin 2, DAN family BMP antagonist)
- NOTCH1 (notch receptor 1)
- CXCL14 (C-X-C motif chemokine ligand 14)
- CAV2 (caveolin 2)
- FGF10 (fibroblast growth factor 10)
- SIK1 (salt inducible kinase 1)
- BCS1L (BCS1 ubiquinol-cytochrome c reductase complex chaperone)
- SRY (sex determining region Y)
- DLK1 (delta like non-canonical Notch ligand 1)
- MMP25 (matrix metallopeptidase 25)
- PENK (proenkephalin)
- FGFR2 (fibroblast growth factor receptor 2)
- MCAM (melanoma cell adhesion molecule)
- ASPSCR1 (ASPSCR1 tether for SLC2A4, UBX domain containing)
- LIG3 (DNA ligase 3)
- DCXR (dicarbonyl and L-xylulose reductase)
- CXCL13 (C-X-C motif chemokine ligand 13)
- PRTN3 (proteinase 3)
- CCL20 (C-C motif chemokine ligand 20)
- CLDN1 (claudin 1)
- CLDN7 (claudin 7)
- TTN (titin)
- SOX9 (SRY-box transcription factor 9)
- MMP12 (matrix metallopeptidase 12)
- MLX (MAX dimerization protein MLX)
- LRP5 (LDL receptor related protein 5)
- ANGPT1 (angiopoietin 1)
- FLNA (filamin A)
- FGF2 (fibroblast growth factor 2)
- SAG (S-antigen visual arrestin)
- ALOX5 (arachidonate 5-lipoxygenase)
- SMAD3 (SMAD family member 3)
- MMP14 (matrix metallopeptidase 14)
- MEFV (MEFV innate immunity regulator, pyrin)
- CAV1 (caveolin 1)
- CAT (catalase)
- MUC5B (mucin 5B, oligomeric mucus/gel-forming)
- GSR (glutathione-disulfide reductase)
- HMOX1 (heme oxygenase 1)
- TBX1 (T-box transcription factor 1)
- HNF4A (hepatocyte nuclear factor 4 alpha)
- SMAD4 (SMAD family member 4)
- MMP7 (matrix metallopeptidase 7)
- SMAD2 (SMAD family member 2)
- TSPO (translocator protein)
- PTCH1 (patched 1)
